Organism: Caenorhabditis elegans
Source: WormEnrichr library WikiPathways 2018
Set type: genes taking part in a curated pathway

Genes (107):
- adm-4 (Disintegrin and metalloproteinase domain-containing protein 17 homolog)
- age-1 (Phosphatidylinositol 3-kinase age-1)
- akt-1 (Serine/threonine-protein kinase akt-1)
- akt-2 (Serine/threonine-protein kinase akt-2)
- aph-1 (Gamma-secretase subunit aph-1)
- aph-2 (Nicastrin)
- apr-1 (Adenomatous polyposis coli protein;Adenomatous polyposis coli protein-related protein 1)
- apx-1 (Anterior pharynx in excess protein 1;Delta-like protein;EGF-like domain-containing protein)
- bar-1 (Beta-catenin/armadillo-related protein 1)
- cfz-2 (Frizzled-2)
- cwn-1 (Protein Wnt-1)
- cwn-2 (Protein Wnt-2)
- daf-1 (Cell surface receptor daf-1)
- daf-12 (Nuclear hormone receptor HR3;Nuclear hormone receptor family member daf-12)
- daf-14 (Smad-related protein daf-14)
- daf-15 (Raptor N-terminal CASPase-like domain-containing protein)
- daf-16 (Forkhead box protein O)
- daf-18 (Phosphatidylinositol 3,4,5-trisphosphate 3-phosphatase and dual-specificity protein phosphatase daf-18)
- daf-2 (Insulin-like receptor subunit beta;Protein kinase domain-containing protein;receptor protein-tyrosine kinase)
- daf-3 (Smad protein daf-3)
- daf-4 (Cell surface receptor daf-4;Serine/threonine-protein kinase receptor;receptor protein serine/threonine kinase)
- daf-5 (Ski protein homolog)
- daf-7 (Dauer larva development regulatory growth factor daf-7)
- daf-8 (Smad protein daf-8)
- dbl-1 (Protein dbl-1)
- dlk-1 (Mitogen-activated protein kinase kinase kinase dlk-1)
- dsh-1 (DiSHevelled related)
- dsh-2 (DiSHevelled related)
- dsl-1 (Delta-like protein dsl-1)
- egl-15 (Myoblast growth factor receptor egl-15;receptor protein-tyrosine kinase)
- egl-17 (uncharacterized protein)
- egl-20 (Protein Wnt)
- gcs-1 (Glutamate--cysteine ligase)
- glp-1 (glp-1/Notch intracellular domain)
- hif-1 (Hypoxia-inducible factor 1;PAS domain-containing protein)
- hmp-2 (Armadillo/beta-catenin-like repeat protein;Beta-catenin-like protein hmp-2)
- hop-1 (Presenilin hop-1)
- jkk-1 (Dual specificity mitogen-activated protein kinase kinase jkk-1)
- jnk-1 (Stress-activated protein kinase jnk-1)
- kin-19 (Casein kinase I isoform alpha)
- ksr-1 (Kinase suppressor of Ras A)
- ksr-2 (Kinase suppressor of Ras B)
- lag-1 (Suppressor of hairless protein homolog)
- lag-2 (Protein lag-2)
- let-23 (Receptor tyrosine-protein kinase let-23;receptor protein-tyrosine kinase)
- let-363 (Target of rapamycin homolog)
- let-60 (Ras protein let-60)
- let-756 (Protein let-756)
- lin-12 (lin-12/Notch intracellular domain)
- lin-17 (Frizzled-4)
- lin-23 (F-box domain-containing protein;F-box/WD repeat-containing protein lin-23)
- lin-3 (EGF-like domain-containing protein;Protein lin-3)
- lin-31 (Protein lin-31)
- lin-44 (Abnormal cell lineage protein 44)
- lin-45 (Raf homolog serine/threonine-protein kinase)
- lit-1 (Serine/threonine kinase NLK)
- lrp-1 (Low-density lipoprotein receptor-related protein)
- mek-1 (Dual specificity mitogen-activated protein kinase kinase mek-1)
- mek-2 (Dual specificity mitogen-activated protein kinase kinase mek-2)
- mig-1 (Frizzled-4)
- mig-5 (Segment polarity protein dishevelled homolog mig-5)
- mkk-4 (MAP kinase kinase mkk-4)
- mlst-8 (Target of rapamycin complex subunit lst8)
- mom-1 (Protein-serine O-palmitoleoyltransferase porcupine)
- mom-2 (Protein mom-2)
- mom-4 (Mitogen-activated protein kinase kinase kinase mom-4)
- mom-5 (Protein mom-5)
- mpk-1 (Mitogen-activated protein kinase mpk-1)
- mpk-2 (Mitogen-activated protein kinase)
- nsy-1 (Mitogen-activated protein kinase kinase kinase nsy-1;mitogen-activated protein kinase kinase kinase)
- par-1 (Serine/threonine-protein kinase par-1)
- pdk-1 (3-phosphoinositide-dependent protein kinase 1)
- pen-2 (Gamma-secretase subunit pen-2)
- pmk-1 (Mitogen-activated protein kinase pmk-1)
- pmk-2 (Mitogen-activated protein kinase pmk-2;mitogen-activated protein kinase)
- pmk-3 (Mitogen-activated protein kinase pmk-3;mitogen-activated protein kinase)
- pop-1 (Protein pop-1)
- pry-1 (Axin-like protein pry-1)
- rheb-1 (GTP-binding protein Rheb homolog 1)
- rict-1 (RICTOR_N domain-containing protein;Rapamycin-insensitive companion of mTOR domain-containing protein)
- rps-6 (Small ribosomal subunit protein eS6)
- rsks-1 (Ribosomal protein S6 kinase beta)
- sek-1 (Dual specificity mitogen-activated protein kinase kinase sek-1)
- sel-12 (Presenilin sel-12)
- sel-8 (Protein lag-3)
- sem-5 (Sex muscle abnormal protein 5)
- sfrp-1 (NTR domain-containing protein;Secreted frizzled-related protein 1;Secreted frizzled-related protein 5-like)
- sgk-1 (Serine/threonine-protein kinase sgk-1)
- sinh-1 (Stress-activated map kinase-interacting protein 1 homolog)
- skn-1 (BZIP domain-containing protein;Protein skinhead-1)
- sma-2 (Dwarfin sma-2;MH2 domain-containing protein)
- sma-3 (Dwarfin sma-3)
- sma-4 (Dwarfin sma-4;MH2 domain-containing protein)
- sma-6 (Serine/threonine-protein kinase receptor sma-6)
- sma-9 (Transcription factor sma-9)
- sos-1 (Son of sevenless homolog)
- sup-17 (Disintegrin and metalloproteinase domain-containing protein 10 homolog)
- tag-68 (Mothers against decapentaplegic homolog)
- tap-1 (TGF-beta-activated kinase 1 and MAP3K7-binding protein 1)
- tig-2 (TGF-beta family profile domain-containing protein)
- tig-3 (TGF-beta family profile domain-containing protein)
- tir-1 (ADP-ribosyl cyclase/cyclic ADP-ribose hydrolase;NAD(+) hydrolase tir-1;Sterile alpha and TIR motif-containing protein 1)
- unc-129 (BMP-like protein unc-129)
- unc-37 (Transcription factor unc-37)
- unc-43 (Calcium/calmodulin-dependent protein kinase II association-domain domain-containing protein;Calcium/calmodulin-dependent protein kinase type II)
- unc-51 (Serine/threonine-protein kinase unc-51)
- wrm-1 (Armadillo repeat-containing protein wrm-1)

Set: Metapathway Signal Transduction WP1546
